Organism: Homo sapiens
Source: Enrichr library Virus-Host PPI P-HIPSTer 2020
Set type: human proteins that interact, or are predicted to interact, with a virus or viral protein
Resource: http://phipster.org/

Genes (34):
- VCAM1 (vascular cell adhesion molecule 1)
- YWHAZ (tyrosine 3-monooxygenase/tryptophan 5-monooxygenase activation protein zeta)
- YWHAH (tyrosine 3-monooxygenase/tryptophan 5-monooxygenase activation protein eta)
- ATP1B1 (ATPase Na+/K+ transporting subunit beta 1)
- YWHAG (tyrosine 3-monooxygenase/tryptophan 5-monooxygenase activation protein gamma)
- UBD (ubiquitin like modifier D)
- HSPA4 (heat shock protein family A (Hsp70) member 4)
- STAT1 (signal transducer and activator of transcription 1)
- STAT3 (signal transducer and activator of transcription 3)
- YWHAQ (tyrosine 3-monooxygenase/tryptophan 5-monooxygenase activation protein theta)
- BAG3 (BAG cochaperone 3)
- UBC (ubiquitin C)
- HSPA8 (heat shock protein family A (Hsp70) member 8)
- CTNNB1 (catenin beta 1)
- APP (amyloid beta precursor protein)
- GRB2 (growth factor receptor bound protein 2)
- EP300 (EP300 lysine acetyltransferase)
- YWHAB (tyrosine 3-monooxygenase/tryptophan 5-monooxygenase activation protein beta)
- VARS1 (valyl-tRNA synthetase 1)
- CSNK2A1 (casein kinase 2 alpha 1)
- ATM (ATM serine/threonine kinase)
- H2AX (H2A.X variant histone)
- SH3GL2 (SH3 domain containing GRB2 like 2, endophilin A1)
- OR2B11 (olfactory receptor family 2 subfamily B member 11)
- ESR1 (estrogen receptor 1)
- SFN (stratifin)
- ADRB2 (adrenoceptor beta 2)
- TRIM28 (tripartite motif containing 28)
- FN1 (fibronectin 1)
- YWHAE (tyrosine 3-monooxygenase/tryptophan 5-monooxygenase activation protein epsilon)
- SH3GL3 (SH3 domain containing GRB2 like 3, endophilin A3)
- RAD23B (RAD23 nucleotide excision repair protein B)
- BRCA1 (BRCA1 DNA repair associated)
- SRC (SRC proto-oncogene, non-receptor tyrosine kinase)

Gene list: Human gammaherpesvirus 4 membrane protein (gene: BILF1)
